Organism: Candida tropicalis MYA-3404
Source: Gene Ontology annotations
Aspect: biological process
Evidence codes: IEA electronic annotation

Genes annotated directly (1):
- RTA3 (Rta3p): acts upstream of or within, IEA

GO term: regulation of phospholipid translocation
Any process that modulates the frequency, rate or extent of the translocation, or flipping, of phospholipid molecules from one monolayer of a membrane bilayer to the opposite monolayer.
Identifier: GO:0061091
Parent terms: is a regulation of cellular component organization; is a regulation of membrane lipid distribution; is a regulation of phospholipid transport
Regulates: regulates phospholipid translocation
